Organism: Mus musculus
Source: miEAA, GO Annotations indirect mature

microRNAs (1):
- mmu-miR-34b-5p

microRNA set: histone mRNA stem-loop binding complex (GO:0062073)
